Organism: Homo sapiens
Source: ChEA3 tissue library, heart
Content: genes co-expressed with the factor in samples of this tissue

Co-expressed genes (300):
OTX2P1, SMUG1P1, RP4-555N2.4, TEDDM2P, OR52M1, CTD-2533K21.3, BRWD1P1, EEF1GP6, STMN1P2, GPR31, AC009892.5, SOCS5P1, OR1N2, AC115283.1, HLA-DPA2, RP11-510I6.3, AC024361.1, RP11-679I18.4, TIMM8BP1, HSPE1P23, B3GNT2P1, RP11-146P2.1, CTD-3073N11.5, HSFY7P, HSFY8P,
OR2AQ1P, OR4D2, RP11-101E19.7, RP11-448N3.1, RP11-636N17.1, MRPS31P1, RAB11AP1, IGLVV-66, OR2A41P, RP11-361A23.1, MTCYBP10, MTATP6P23, TRGV11, RP11-98L5.5, RPL7P40, MAPRE1P3, AC093698.4, RP11-8J9.5, GU182339.12, GU182347.12, OR7E156P, RP11-244H18.4, RP11-76H14.5, AC007322.1, ACTL9,
RP11-451O18.1, RPS19P6, SCGB1D5P, RP11-16P20.2, AB019438.66, ABC12-47043100G14.2, ABC8-43014700C16.1, ABC9-43961700F1.1, ABHD17AP7, AC004386.3, AC005040.3, AC005042.1, AC005176.3, AC005626.3, AC005794.1, AC006070.12, AC006133.3, AC006335.10, AC006445.1, AC006499.9, AC007064.29, AC007136.1, AC007322.3, AC007322.5, AC007967.2,
AC008622.1, AC008641.1, AC008746.10, AC008984.5, AC008984.6, AC009121.1, AC009237.13, LINC03052, AC009237.6, AC009480.4, AC009491.1, AC009518.3, AC009892.2, AC009969.1, AC010086.5, AC010141.1, AC010141.6, AC010141.8, AC010154.2, AC010518.2, AC010518.3, AC011380.1, AC012363.1, AC015818.6, AC016734.1,
AC018902.1, AC019185.3, AC022210.1, AC023274.4, AC026449.1, AC037482.2, AC055866.1, AC063956.1, AC063956.2, AC069499.1, AC073130.2, AC078974.2, AC079150.2, AC083939.1, AC087651.1, AC090955.5, AC091304.1, AC092580.2, AC092628.3, AC096649.1, AC097463.1, AC097463.2, AC098784.1, AC103563.5, AC104581.1,
AC105009.1, AC106883.1, AC107399.1, AC113618.2, AC114755.2, AC114973.1, AC133104.2, AC134915.1, AC135999.2, AC136352.1, AC136616.3, AC137675.1, AC151960.1, ADAM20P2, ADAM20P3, AE000660.21, AF196972.10, AF213884.1, AGPAT5P1, AL031601.4, AL049872.1, AL135842.1, AL138751.1, AL158839.1, AL162426.1,
AL356135.1, AP000350.7, AP000350.8, AP000362.1, AP000457.2, AP000648.3, AP000705.6, AP000859.4, AP000860.2, AP000949.1, AP001506.1, AP001888.1, AP006288.1, ARAFP2, ARL2BPP10, ATP5F1EP1, AZU1P1, B4GALNT2P1, BECN1P2, BMP6P1, BPY2, BPY2B, BPY2C, BRK1P2, BTBD7P2,
BTG4P1, C2orf69P3, C2orf69P4, CCND3P2, CDY11P, CDY12P, CDY13P, CDY15P, CDY17P, CDY1B, CDY20P, CDY2B, CDY8P, CEND1P1, CFTRP2, CH17-184J24.2, CH17-184J24.3, CH17-184J24.4, CH17-184J24.5, CH17-220P3.1, CH17-220P3.2, CH17-220P3.3, CH17-223I5.10, CH17-223I5.7, CH17-60O17.4,
CH17-60O17.6, CH507-42P11.1, CHEK2P3, CHEK2P5, CIR1P3, CLUHP1, CLUHP11, COL11A2P1, COTL1P2, COX6B1P7, CR759815.1, CR847794.1, CRIP1P1, CRYGGP, CST12P, CT45A8, CT45A9, CT476828.1, CT476828.10, CT476828.11, CT476828.12, CT476828.13, CT476828.14, CT476828.15, CT476828.16,
CT476828.17, CT476828.18, CT476828.19, CT476828.2, CT476828.22, CT476828.23, CT476828.24, CT476828.25, CT476828.3, CT476828.4, CT476828.6, CT476828.7, CT476828.8, CT476828.9, CT47A1, CTB-147N14.7, CTB-23I7.2, CTB-60E11.12, CTB-83J4.3, CTC-258N23.3, CTC-281M20.3, CTC-360J11.6, CTC-360J11.7, CTD-2020P22.1, CTD-2031P19.4,
CTD-2054H24.1, CTD-2057J6.1, CTD-2132H18.5, CTD-2194M22.1, CTD-2230M5.1, CTD-2267G17.2, CTD-2272G21.3, CTD-2345H1.1, CTD-2356P16.6, CTD-2526A2.6, CTD-2526L21.2, CTD-2564P9.3, CTD-2579N5.4, CTD-3051L14.14, CTD-3073N11.7, CTD-3216D2.4, CU104787.1, CXorf51B, CYCSP30, CYP2C59P, CYP4F36P, DEFA10P, DEFA11P, DEFB104A, DEFB104B,
DEFB105B, DEFB106A, DEFB106B, DEFB108D, DEFB110, DEFB113, DEFB114, DEFB116, DEFB117, DEFB121, DEFB127, DEFB128, DNAJC19P2, DNAJC19P3, DNM1P30, DNM1P50, DUX4L1, DUX4L12, DUX4L13, DUX4L2, DUX4L20, DUX4L21, DUX4L22, DUX4L23, DUX4L24

Transcription factor: FOXR2 (forkhead box R2)
